Relations of Homo sapiens WDR75 in curated interaction databases, through Pathway Commons

WDR75 interacts with ANLN (BioGRID) [PMID 31586073]; APBA1 (BioGRID) [PMID 33961781]; ASB7 (IntAct/BioGRID) [PMID 28514442, 33961781]; ATP6AP2 (IntAct/BioGRID) [PMID 26496610]; BIRC3 (BioGRID) [PMID 30948266]; C1D (IntAct/BioGRID) [PMID 28514442, 33961781]; C9orf78 (BioGRID) [PMID 35241646]; CACNB1 (IntAct/BioGRID) [PMID 28514442, 33961781]; CD6 (BioGRID) [PMID 33961781]; CDC34 (BioGRID) [PMID 29564676]; CDH5 (IntAct/BioGRID) [PMID 28514442, 33961781]; CEP170P1 (IntAct/BioGRID) [PMID 26496610]; CHCHD1 (BioGRID) [PMID 32877691]; CHM (IntAct) [PMID 19615732]; CIAO1 (BioGRID) [PMID 23891004]; CIT (BioGRID) [PMID 31586073]; CLEC16A (BioGRID) [PMID 36538041]; CUL3 (BioGRID) [PMID 35563538]; CUL4A (BioGRID) [PMID 30945288]; CUL7 (BioGRID) [PMID 24711643]; DCPS (BioGRID) [PMID 29478914]; DNAJC8 (BioGRID) [PMID 33957083]; DNAJC9 (BioGRID) [PMID 33957083]; DOT1L (BioGRID) [PMID 35850772]; EGLN3 (BioGRID) [PMID 26972000].
WDR75 interacts with ESR1 (IntAct/BioGRID) [PMID 31527615]; ESR2 (BioGRID) [PMID 29509190]; EXOSC10 (BioGRID) [PMID 29395067]; EXOSC2 (BioGRID) [PMID 33961781]; EXOSC3 (BioGRID) [PMID 33961781]; EXOSC5 (IntAct/BioGRID) [PMID 26496610, 33961781]; FAN1 (IntAct/BioGRID) [PMID 26496610]; FBL (IntAct/BioGRID) [PMID 26186194, 28514442, 33961781]; FGF12 (BioGRID) [PMID 33961781]; FOXA1 (BioGRID) [PMID 27926873]; GRSF1 (BioGRID) [PMID 29395067, 32877691]; H4C1 (BioGRID) [PMID 30804502]; H4C11 (BioGRID) [PMID 30804502]; H4C12 (BioGRID) [PMID 30804502]; H4C13 (BioGRID) [PMID 30804502]; H4C14 (BioGRID) [PMID 30804502]; H4C15 (BioGRID) [PMID 30804502]; H4C16 (BioGRID) [PMID 30804502]; H4C2 (BioGRID) [PMID 30804502]; H4C3 (BioGRID) [PMID 30804502]; H4C4 (BioGRID) [PMID 30804502]; H4C5 (BioGRID) [PMID 30804502]; H4C6 (BioGRID) [PMID 30804502]; H4C8 (BioGRID) [PMID 30804502]; H4C9 (BioGRID) [PMID 30804502].
WDR75 interacts with HEATR1 (BioGRID) [PMID 35271311]; HRAS (IntAct) [PMID 34591642]; IFI16 (IntAct/BioGRID) [PMID 25665578, 25693804]; KIF14 (BioGRID) [PMID 31586073]; KIF20A (BioGRID) [PMID 31586073]; KIF21B (IntAct/BioGRID) [PMID 26496610]; KIF23 (BioGRID) [PMID 31586073]; MAP1LC3B (BioGRID) [PMID 33545068]; MCPH1 (BioGRID) [PMID 29150431]; MNDA (IntAct/BioGRID) [PMID 25665578]; MPHOSPH6 (BioGRID) [PMID 33961781]; MYC (BioGRID) [PMID 29467282, 36424410]; NEK4 (IntAct/BioGRID) [PMID 25798074]; NFKBIL1 (BioGRID) [PMID 33961781]; NIPAL1 (BioGRID) [PMID 33961781]; NOL11 (BioGRID) [PMID 35271311]; NOL7 (IntAct/BioGRID) [PMID 28514442, 33961781]; NR2C2 (BioGRID) [PMID 30463901]; NR3C1 (BioGRID) [PMID 31182584]; NUPR1 (BioGRID) [PMID 32780723]; OBSL1 (BioGRID) [PMID 24711643]; PHB1 (BioGRID) [PMID 27025967]; PLEK (IntAct/BioGRID) [PMID 28514442, 33961781]; PLEKHA4 (BioGRID) [PMID 31091453]; POLR1G (BioGRID) [PMID 34079125].
WDR75 interacts with PRC1 (BioGRID) [PMID 31586073]; PSPC1 (BioGRID) [PMID 35271311]; PWP2 (BioGRID) [PMID 33961781]; RAE1 (BioGRID) [PMID 19615732]; RBM4 (IntAct/BioGRID) [PMID 28514442, 33961781]; RBM4B (BioGRID) [PMID 33961781]; RECQL4 (BioGRID) [PMID 29229926]; RICTOR (BioGRID) [PMID 35973513]; RRP1B (IntAct) [PMID 20926688]; RRP9 (BioGRID) [PMID 33961781]; RSL1D1 (BioGRID) [PMID 33961781]; SERPINA12 (IntAct/BioGRID) [PMID 28514442, 33961781]; SIRT7 (BioGRID) [PMID 22586326]; SMAD3 (IntAct/BioGRID) [PMID 26496610]; SNIP1 (BioGRID) [PMID 30404004]; SRSF3 (BioGRID) [PMID 33961781]; STAU1 (BioGRID) [PMID 29395067]; STIP1 (BioGRID) [PMID 33239621]; TIPARP (BioGRID) [PMID 35439318]; TP53 (BioGRID) [PMID 32807901]; TRIM67 (BioGRID) [PMID 36215168]; UTP15 (BioGRID) [PMID 35271311]; UTP4 (IntAct/BioGRID) [PMID 22916032, 28514442, 33961781, 34079125]; WDFY3 (IntAct/BioGRID) [PMID 28514442, 33961781]; WDR43 (BioGRID) [PMID 33961781, 35271311].
WDR75 interacts with WDR5 (BioGRID) [PMID 33022573]; XRN2 (BioGRID) [PMID 29395067].
WDR75 is in a complex with HEATR1 (IntAct) [PMID 14681455, 22916032, 34516797, 35441050]; NOL11 (IntAct) [PMID 14681455, 22916032, 34516797, 35441050]; UTP15 (IntAct) [PMID 14681455, 22916032, 34516797, 35441050]; UTP4 (IntAct) [PMID 14681455, 22916032, 34516797, 35441050]; WDR43 (IntAct) [PMID 14681455, 22916032, 34516797, 35441050].